Organism: Mus musculus
Source: miEAA, GO Annotations indirect mature

microRNAs (18):
mmu-miR-10a-5p, mmu-miR-10b-5p, mmu-miR-1195, mmu-miR-1199-5p, mmu-miR-139-5p, mmu-miR-149-5p, mmu-miR-3082-5p, mmu-miR-3089-5p, mmu-miR-466h-5p, mmu-miR-466j, mmu-miR-466m-5p, mmu-miR-466n-5p, mmu-miR-5135, mmu-miR-669m-5p, mmu-miR-706, mmu-miR-759, mmu-miR-804, mmu-miR-876-5p

microRNA set: positive regulation of osteoclast development (GO:2001206)
